Curated Gene Ontology annotations of one organism
Evidence codes: ISS sequence or structural similarity

L-lactate dehydrogenase (NAD+) activity (molecular function, GO:0004459)
- ldha (L-lactate dehydrogenase A chain): enables, ISS

Organism: Rhinogobiops nicholsii
